# Progenitor cell, Stomach

Organism: Homo sapiens
Source: CellMarker 2.0
Tissue: Stomach
Condition: normal

Marker genes (1):
- ASPM (assembly factor for spindle microtubules): experiment (PMID 26178168)

Papers: Genome-wide analysis of the oxyntic proliferative isthmus zone reveals ASPM as a possible gastric stem/progenitor cell marker over-expressed in cancer. The Journal of pathology 2015 (PMID 26178168)
